ZNF175 (zinc finger protein 175)
Homo sapiens, ChEA3 tissue library, lymphatic

Content: genes co-expressed with the factor in samples of this tissue

Co-expressed genes (300):
ZNF681 TLK1 GID4 RP11-386I23.1 CLIP1 FAM193A ASB14 ATP6V0A2 NSD3 KDM7A EP300 ZNF430 UGT8 ARL10 SETD2 RP5-1000K24.2 RP11-712B9.6 CCDC62 IL1A HIVEP2 USF3 USP24 KMT2A RAB2B PRRC2C
BRD10 UTP25 C12orf42 TNFAIP6 SPEN HEATR6 SESN3 ZNF284 CHD2 KMT2E RGS17P1 LHX4 VEZF1 BBIP1 ZNF85 CTD-2370N5.3 WHAMMP2 ZNF721 CCR7 SLAIN2 RP11-30L15.4 RPL7AP10 NDE1 LRCH1 DYRK1A
AC004824.1 AC004824.2 CREBBP ZCCHC2 CLDN20 SCAF4 ZNF92 ELK4 PAPOLG RUBCN FARP2 PHACTR2P1 RP11-383J24.2 AP000936.1 ZNF141 REL PRDM2 ATXN7 BRAP HYKK RP11-15P13.1 ZCCHC7 CTC-359D24.3 LRRC18 VRTN
SLC60A1 SIPA1L1 AKR1B10P2 ZBTB6 TAF4B ZNF562 NONOP2 MGAT4EP SRSF12 RNF111 RP11-597D13.7 COX15 AMD1P4 CEP135 MYCBP2 AC010733.5 ZBTB21 ZNF506 BACH1 FOXP1 PHF3 GPBP1L1 AC131263.1 OR7E115P ARID5B
RP11-322D14.1 CTA-276O3.4 RP13-130D24.1 AC074141.3 ZNF180 AC008522.1 RP11-717K11.2 RP11-274B21.1 HSF5 SMAD3 NUCLEOLINP1 CDC42P4 ARRDC5 SERPINB2 PABPC1P1 ZMYM6 CA6 KRR1P1 ZIK1P1 PSMD10P1 NPAT SLC7A14 SH3KBP1 AC073657.1 CDK12
OR52U1P IL1B BTLA RP5-1022E24.6 PNPLA5 PIAS1 CTC-454I21.3 RPL7P41 ZNF391 MTND4P23 AL132640.1 RP5-1049G16.4 ATXN2 SP1 ZNF24 CEP192 IGKV3D-20 AP1S3 RP11-62J1.3 TRIM38 UBE3D EBAG9P1 RBBP8P1 DPF1 OTUD4
DPP8 CHAMP1 ZNF416 SETX RP11-266I3.1 NIPBL CCNI AL645728.1 RP1-272E8.1 KRT8P34 SEBOX AL356289.1 ICE1 DDX18 AK3P3 OR7E128P PANO1 PLEKHA1 ZNF737 RAB22A PHLPP2 CEP120 SDE2 SLC5A5 PPM1D
EIF4A2P2 RP11-33O4.2 RP11-114G11.3 RP11-438J1.1 YWHAQP5 HIVEP1 SLC6A16 BOD1L1 SLC12A6 RP11-428G5.7 COA1 RP11-1109M24.14 BTRC SYNRG TCP11L1 SLC18A1 RP11-314N13.10 PHC3 RP11-573M3.3 CYP2B7P MAS1 CTC-471F3.5 ARFGEF2 NECTIN4-AS1 RRP8
SNRPGP4 DDX6 CNOT1 PTH2R ODCP AL596220.1 EIF4EP1 CH17-60O17.11 IGHVII-44-2D UPF3AP3 CTD-2262B20.1 HMGN1P36 RP11-182I10.1 NIPAL3 FLACC1 AC107081.1 IGKV1D-16 TUBB4BP2 SERTAD2 BNIP3P27 PIWIL2 TENT4B RP1-223H12.5 RP11-457M11.6 RP5-1198O20.5
MTCO3P21 PIK3CB EFCAB5 ZNF543 KRT8P46 MIPEPP1 USP37 RP11-307A17.2 NFKB1 RP11-792A8.3 CTBP2P4 AANAT PABPC1P3 PRR19 RP11-166O4.4 SEC24A ZNF160 RP11-478C6.4 JMJD1C SMTNL1 SIMC1 ANKRD45 CARINH NFATC2 HNRNPA3P15
KLF3P1 AKR1D1 TM4SF20 RP3-453I5.2 AL590762.11 FAM221B RFX7 AL353662.1 CD84 ICE2 AC011742.3 KLC3 CEACAM22P RP11-383F6.1 RP11-417N10.5 PATL1 AC010522.1 TRIM32 REV1 SDHDP2 RPS17P5 SLC13A4 PPP1R13B RAB5CP1 RPL23AP35
TRAJ30 AP000662.9 P2RX3 TPM4P1 AC005086.2 RP11-46H11.2 AC016894.1 RP11-544M22.3 FTLP10 ZFC3H1 RPS3P2 CTC-512J12.7 CTC-308K20.4 RPS15AP10 DDX31 RP11-212D19.5 MTND4P9 RP11-829H16.5 TRAJ4 SLC14A2 PNLIPP1 HNRNPRP1 RP11-401N16.2 GIT1 PCNPP1
